Organism: Mus musculus
Source: Gene Ontology annotations
Aspect: biological process
Evidence codes: IBA biological aspect of ancestor; IDA direct assay; IEA electronic annotation; IMP mutant phenotype; ISO sequence orthology

Genes annotated directly (2):
- Galc (galactosylceramidase): acts upstream of or within, IDA PMID:11371512; IMP PMID:11371512 | involved in, IMP PMID:8769874; IEA; IBA; ISO
- Psap (prosaposin): acts upstream of or within, IMP PMID:11371512 | involved in, ISO

GO term: galactosylceramide catabolic process
The chemical reactions and pathways resulting in the breakdown of galactosylceramides, any compound formed by the replacement of the glycosidic hydroxyl group of a cyclic form of galactose by a ceramide group.
Identifier: GO:0006683
Synonyms: galactosylceramide breakdown; galactosylceramide catabolism; galactosylceramide degradation
Parent terms: is a galactosylceramide metabolic process; is a galactolipid catabolic process; is a glycosylceramide catabolic process
